Organism: Mus musculus
Source: Mouse Genome Informatics, Mammalian Phenotype annotations of single-gene genotypes

Genes whose perturbation gives this phenotype (2):
- Anks6 (ankyrin repeat and sterile alpha motif domain containing 6): Anks6<tm1d(KOMP)Wtsi>/Anks6<tm1d(KOMP)Wtsi> PMID:32886109
- Tmem67 (transmembrane protein 67): Tmem67<tm1Dgen>/Tmem67<tm1Dgen> PMID:23283079

Further genes annotated to more specific terms (69):
- Adar (adenosine deaminase, RNA-specific)
- Arf6 (ARF GTPase 6)
- Arl3 (ADP-ribosylation factor-like 3)
- B9d1 (B9 protein domain 1)
- Bmp4 (bone morphogenetic protein 4)
- Brd1 (bromodomain containing 1)
- Cbfb (core binding factor beta)
- Cdk13 (cyclin dependent kinase 13)
- Cdk5rap3 (CDK5 regulatory subunit associated protein 3)
- Dennd1a (DENN domain containing 1A)
- Dnm1l (dynamin 1-like)
- Dph1 (diphthamide biosynthesis 1)
- Eloa (elongin A)
- Enkur (enkurin, TRPC channel interacting protein)
- Esrp2 (epithelial splicing regulatory protein 2)
- Fam20b (FAM20B, glycosaminoglycan xylosylkinase)
- Fgfr2 (fibroblast growth factor receptor 2)
- Foxm1 (forkhead box M1)
- Gata6 (GATA binding protein 6)
- Gimap5 (GTPase, IMAP family member 5)
- Gpbar1 (G protein-coupled bile acid receptor 1)
- Hes1 (hes family bHLH transcription factor 1)
- hf (hepatic fusion)
- Hhex (hematopoietically expressed homeobox)
- Hlx (H2.0-like homeobox)
- Icmt (isoprenylcysteine carboxyl methyltransferase)
- Jag1 (jagged 1)
- Jun (Jun proto-oncogene, AP-1 transcription factor subunit)
- Klf6 (Kruppel-like transcription factor 6)
- Kmt2a (lysine (K)-specific methyltransferase 2A)
- Lig1 (ligase I, DNA, ATP-dependent)
- Map2k4 (mitogen-activated protein kinase kinase 4)
- Mbtd1 (mbt domain containing 1)
- Mecom (MDS1 and EVI1 complex locus)
- Med1 (mediator complex subunit 1)
- Men1 (multiple endocrine neoplasia 1)
- Met (met proto-oncogene, receptor tyrosine kinase)
- Mks1 (MKS transition zone complex subunit 1)
- Msx1 (msh homeobox 1)
- Myb (Myb proto-oncogene, transcription factor)
- Mycn (Mycn proto-oncogene, bHLH transcription factor)
- Ncoa6 (nuclear receptor coactivator 6)
- Nf1 (neurofibromin 1)
- Notch2 (notch 2)
- Ola1 (Obg-like ATPase 1)
- Onecut1 (one cut domain, family member 1)
- Onecut2 (one cut domain, family member 2)
- Pbx1 (pre B cell leukemia homeobox 1)
- Pdx1 (pancreatic and duodenal homeobox 1)
- Pex11b (peroxisomal biogenesis factor 11 beta)
- Pkd2 (polycystin 2, transient receptor potential cation channel)
- Pkhd1 (polycystic kidney and hepatic disease 1)
- Pknox1 (Pbx/knotted 1 homeobox)
- Prox1 (prospero homeobox 1)
- Ptk2 (PTK2 protein tyrosine kinase 2)
- Ptpn12 (protein tyrosine phosphatase, non-receptor type 12)
- Rapgef2 (Rap guanine nucleotide exchange factor (GEF) 2)
- Rpgrip1l (Rpgrip1-like)
- Rxra (retinoid X receptor alpha)
- Samd1 (sterile alpha motif domain containing 1)
- Shh (sonic hedgehog signaling molecule)
- Slc20a1 (solute carrier family 20, member 1)
- Slc7a7 (solute carrier family 7 (cationic amino acid transporter, y+ system), member 7)
- Sox17 (SRY (sex determining region Y)-box 17)
- Tgfb1 (transforming growth factor, beta 1)
- Tgfbr3 (transforming growth factor, beta receptor III)
- Ubc (ubiquitin C)
- Wt1 (WT1 transcription factor)
- Xbp1 (X-box binding protein 1)

Phenotype: abnormal hepatobiliary system development
developmental anomaly of any of the tissues of the liver or biliary system
Identifier: MP:0003943
Synonyms: abnormal liver/biliary system development
Parent terms: is a abnormal hepatobiliary system morphology
Child terms with annotated genes: abnormal liver development (55); abnormal bile duct development (15); abnormal hepatic diverticulum morphology (8); abnormal hepatoblast morphology (5)
